Organism: Oryza sativa
Source: Plant Cell Marker DataBase
Tissue: root meristem

Markers, experimental evidence (32):
- LOC4324341 (uncharacterized LOC4324341): PMID 32943451, 33824350
- LOC4325130 (uncharacterized protein At4g28440): PMID 32943451, 33824350
- LOC4326874 (peroxidase 72): PMID 32943451, 33824350
- LOC4326922 (uncharacterized LOC4326922): PMID 32943451, 33824350
- LOC4326970 (peroxidase 1): PMID 32943451, 33824350
- LOC4327090 (peroxidase P7): PMID 32943451, 33824350
- LOC4328657 (uncharacterized protein At2g34160): PMID 32943451, 33824350
- LOC4330264 (GDSL esterase/lipase At5g55050): PMID 32943451, 33824350
- LOC4330345 (histone H4): PMID 32943451, 33824350
- LOC4330485 (protein MIZU-KUSSEI 1): PMID 32943451, 33824350
- LOC4331710 (probable histone H2A variant 1): PMID 32943451, 33824350
- LOC4331916 (non-specific lipid-transfer protein-like protein At2g13820): PMID 32943451, 33824350
- LOC4332433 (probable histone H2A.5): PMID 32943451, 33824350
- LOC4332827 (BTB/POZ domain-containing protein At1g03010): PMID 32943451, 33824350
- LOC4332840 (probable nucleolar protein 5-2): PMID 32943451, 33824350
- LOC4336089 (peamaclein): PMID 32943451, 33824350
- LOC4336777 (histone H4): PMID 32943451, 33824350
- LOC4338913 (histone H3.2): PMID 32943451, 33824350
- LOC4339681 (histone H2B.9): PMID 32943451, 33824350
- LOC4340203 (histone H3.2): PMID 32943451, 33824350
- LOC4343555 (probable mixed-linked glucan synthase 3): PMID 32943451, 33824350
- LOC4345904 (histone H2B.2-like): PMID 32943451, 33824350
- LOC4348638 (probable histone H2A variant 2): PMID 32943451, 33824350
- LOC4349820 (histone H3.2): PMID 32943451, 33824350
- LOC4351253 (fatty acid desaturase DES3): PMID 32943451, 33824350
- LOC4352398 (probable histone H2AXb): PMID 32943451, 33824350
- LOC4352571 (osmotin-like protein): PMID 32943451, 33824350
- LOC9267462 (probable histone H2A.3): PMID 32943451, 33824350
- LOC9271591 (histone H3.2): PMID 32943451, 33824350
- Os04g0464750: PMID 32943451, 33824350
- Os06g0159450: PMID 32943451, 33824350
- Os12g0447000: PMID 32943451, 33824350

Markers, scrna-seq evidence (827):
AIP1, LOC107275248, LOC107275673, LOC107276048, LOC107276084, LOC107276454, LOC107276615, LOC107276664, LOC107276918, LOC107277712, LOC107277881, LOC107277913, LOC107278101, LOC107278219, LOC107278255, LOC107278572, LOC112936013, LOC112939280, LOC134413643, LOC136351129, LOC136355185, LOC4323834, LOC4323989, LOC4323990, LOC4323993,
LOC4324030, LOC4324038, LOC4324106, LOC4324144, LOC4324162, LOC4324202, LOC4324211, LOC4324261, LOC4324288, LOC4324481, LOC4324495, LOC4324500, LOC4324595, LOC4324634, LOC4324737, LOC4324809, LOC4325020, LOC4325040, LOC4325096, LOC4325138, LOC4325142, LOC4325174, LOC4325180, LOC4325217, LOC4325218,
LOC4325302, LOC4325308, LOC4325349, LOC4325394, LOC4325442, LOC4325458, LOC4325470, LOC4325487, LOC4325546, LOC4325596, LOC4325616, LOC4325717, LOC4325739, LOC4325755, LOC4325803, LOC4325827, LOC4325845, LOC4325859, LOC4325860, LOC4325879, LOC4326175, LOC4326223, LOC4326239, LOC4326350, LOC4326361,
LOC4326362, LOC4326397, LOC4326564, LOC4326570, LOC4326602, LOC4326608, LOC4326641, LOC4326653, LOC4326656, LOC4326684, LOC4326733, LOC4326777, LOC4326895, LOC4326899, LOC4326969, LOC4327001, LOC4327008, LOC4327016, LOC4327029, LOC4327030, LOC4327048, LOC4327100, LOC4327104, LOC4327143, LOC4327176,
LOC4327193, LOC4327229, LOC4327260, LOC4327302, LOC4327314, LOC4327339, LOC4327348, LOC4327382, LOC4327387, LOC4327391, LOC4327416, LOC4327536, LOC4327547, LOC4327566, LOC4327587, LOC4327633, LOC4327635, LOC4327671, LOC4327674, LOC4327738, LOC4327772, LOC4327779, LOC4327785, LOC4327810, LOC4327860,
LOC4327965, LOC4327971, LOC4327989, LOC4327991, LOC4327993, LOC4328027, LOC4328158, LOC4328187, LOC4328193, LOC4328205, LOC4328363, LOC4328365, LOC4328493, LOC4328498, LOC4328541, LOC4328555, LOC4328593, LOC4328613, LOC4328630, LOC4328635, LOC4328666, LOC4328671, LOC4328686, LOC4328748, LOC4328914,
LOC4328927, LOC4329008, LOC4329028, LOC4329035, LOC4329046, LOC4329057, LOC4329102, LOC4329224, LOC4329234, LOC4329300, LOC4329331, LOC4329366, LOC4329444, LOC4329446, LOC4329509, LOC4329646, LOC4329757, LOC4329832, LOC4329847, LOC4329928, LOC4329949, LOC4330004, LOC4330051, LOC4330068, LOC4330095,
LOC4330102, LOC4330124, LOC4330142, LOC4330209, LOC4330271, LOC4330285, LOC4330293, LOC4330302, LOC4330424, LOC4330426, LOC4330430, LOC4330548, LOC4330646, LOC4330674, LOC4330706, LOC4330725, LOC4330750, LOC4330781, LOC4330799, LOC4330807, LOC4330880, LOC4330895, LOC4330925, LOC4331016, LOC4331046,
LOC4331056, LOC4331062, LOC4331094, LOC4331103, LOC4331181, LOC4331234, LOC4331236, LOC4331251, LOC4331274, LOC4331376, LOC4331382, LOC4331389, LOC4331422, LOC4331430, LOC4331432, LOC4331443, LOC4331462, LOC4331487, LOC4331488, LOC4331532, LOC4331533, LOC4331590, LOC4331642, LOC4331643, LOC4331644,
LOC4331735, LOC4331769, LOC4331789, LOC4331792, LOC4331858, LOC4331866, LOC4331875, LOC4331993, LOC4332038, LOC4332039, LOC4332052, LOC4332097, LOC4332103, LOC4332206, LOC4332261, LOC4332315, LOC4332334, LOC4332405, LOC4332407, LOC4332435, LOC4332489, LOC4332494, LOC4332533, LOC4332550, LOC4332563,
LOC4332578, LOC4332585, LOC4332642, LOC4332694, LOC4332781, LOC4332784, LOC4332806, LOC4332841, LOC4332851, LOC4332935, LOC4332994, LOC4333025, LOC4333092, LOC4333101, LOC4333230, LOC4333268, LOC4333283, LOC4333309, LOC4333345, LOC4333349, LOC4333381, LOC4333462, LOC4333475, LOC4333478, LOC4333538,
LOC4333540, LOC4333592, LOC4333597, LOC4333613, LOC4333628, LOC4333659, LOC4333679, LOC4333695, LOC4333731, LOC4333799, LOC4333814, LOC4333888, LOC4333890, LOC4333939, LOC4333957, LOC4333990, LOC4334009, LOC4334092, LOC4334094, LOC4334103, LOC4334104, LOC4334116, LOC4334188, LOC4334189, LOC4334190,
LOC4334220, LOC4334259, LOC4334295, LOC4334301, LOC4334306, LOC4334308, LOC4334389, LOC4334469, LOC4334577, LOC4334583, LOC4334586, LOC4334606, LOC4334620, LOC4334667, LOC4334671, LOC4334704, LOC4334750, LOC4334781, LOC4334800, LOC4334812, LOC4334820, LOC4334841, LOC4334907, LOC4334917, LOC4334953,
LOC4334999, LOC4335004, LOC4335218, LOC4335220, LOC4335293, LOC4335314, LOC4335473, LOC4335541, LOC4335542, LOC4335606, LOC4335626, LOC4335653, LOC4335697, LOC4335748, LOC4335784, LOC4335785, LOC4335790, LOC4335854, LOC4335926, LOC4335957, LOC4335959, LOC4335968, LOC4336015, LOC4336046, LOC4336065,
LOC4336088, LOC4336163, LOC4336215, LOC4336276, LOC4336278, LOC4336279, LOC4336287, LOC4336290, LOC4336311, LOC4336317, LOC4336328, LOC4336342, LOC4336380, LOC4336384, LOC4336406, LOC4336479, LOC4336638, LOC4336670, LOC4336681, LOC4336704, LOC4336738, LOC4336870, LOC4336897, LOC4336972, LOC4337032,
LOC4337104, LOC4337130, LOC4337174, LOC4337213, LOC4337249, LOC4337259, LOC4337293, LOC4337298, LOC4337303, LOC4337444, LOC4337459, LOC4337483, LOC4337488, LOC4337533, LOC4337543, LOC4337552, LOC4337607, LOC4337783, LOC4337794, LOC4337846, LOC4337912, LOC4337920, LOC4338033, LOC4338070, LOC4338072,
LOC4338100, LOC4338155, LOC4338169, LOC4338229, LOC4338423, LOC4338508, LOC4338549, LOC4338564, LOC4338593, LOC4338669, LOC4338680, LOC4338710, LOC4338760, LOC4338772, LOC4338777, LOC4338857, LOC4338865, LOC4338878, LOC4338879, LOC4339007, LOC4339029, LOC4339099, LOC4339132, LOC4339159, LOC4339185,
LOC4339239, LOC4339260, LOC4339293, LOC4339304, LOC4339348, LOC4339382, LOC4339398, LOC4339400, LOC4339466, LOC4339471, LOC4339507, LOC4339521, LOC4339526, LOC4339550, LOC4339558, LOC4339570, LOC4339579, LOC4339580, LOC4339582, LOC4339585, LOC4339638, LOC4339641, LOC4339676, LOC4339678, LOC4339742,
LOC4339807, LOC4339845, LOC4339932, LOC4339981, LOC4339990, LOC4340003, LOC4340005, LOC4340048, LOC4340083, LOC4340089, LOC4340119, LOC4340245, LOC4340248, LOC4340258, LOC4340348, LOC4340389, LOC4340493, LOC4340513, LOC4340572, LOC4340580, LOC4340601, LOC4340678, LOC4340706, LOC4340741, LOC4340770,
LOC4340773, LOC4340823, LOC4340910, LOC4340927, LOC4341004, LOC4341029, LOC4341031, LOC4341096, LOC4341140, LOC4341205, LOC4341235, LOC4341308, LOC4341549, LOC4341639, LOC4341684, LOC4341701, LOC4341706, LOC4341736, LOC4341789, LOC4341820, LOC4341875, LOC4341906, LOC4341935, LOC4341996, LOC4342034,
LOC4342035, LOC4342121, LOC4342136, LOC4342193, LOC4342225, LOC4342292, LOC4342306, LOC4342307, LOC4342510, LOC4342575, LOC4342627, LOC4342695, LOC4342784, LOC4342844, LOC4342851, LOC4342894, LOC4342953, LOC4342961, LOC4342990, LOC4342995, LOC4342996, LOC4343011, LOC4343020, LOC4343071, LOC4343134,
LOC4343208, LOC4343213, LOC4343215, LOC4343243, LOC4343330, LOC4343342, LOC4343516, LOC4343540, LOC4343605, LOC4343606, LOC4343609, LOC4343679, LOC4343686, LOC4343777, LOC4343819, LOC4343835, LOC4343842, LOC4343868, LOC4343892, LOC4343906, LOC4343966, LOC4343985, LOC4344029, LOC4344078, LOC4344162,
LOC4344181, LOC4344214, LOC4344216, LOC4344224, LOC4344241, LOC4344300, LOC4344416, LOC4344463, LOC4344508, LOC4344529, LOC4344663, LOC4344666, LOC4344669, LOC4344732, LOC4344736, LOC4344825, LOC4344865, LOC4344871, LOC4344931, LOC4345109, LOC4345134, LOC4345185, LOC4345200, LOC4345238, LOC4345281,
LOC4345291, LOC4345316, LOC4345370, LOC4345595, LOC4345636, LOC4345801, LOC4345806, LOC4345876, LOC4345982, LOC4345991, LOC4346016, LOC4346021, LOC4346044, LOC4346155, LOC4346171, LOC4346195, LOC4346230, LOC4346294, LOC4346318, LOC4346377, LOC4346392, LOC4346456, LOC4346625, LOC4346641, LOC4346812,
LOC4346824, LOC4346843, LOC4346940, LOC4347055, LOC4347103, LOC4347135, LOC4347161, LOC4347168, LOC4347183, LOC4347467, LOC4347473, LOC4347488, LOC4347529, LOC4347610, LOC4347627, LOC4347681, LOC4347694, LOC4347712, LOC4347727, LOC4347736, LOC4347767, LOC4347773, LOC4347787, LOC4347789, LOC4347823,
LOC4347830, LOC4347846, LOC4347883, LOC4347894, LOC4347920, LOC4347954, LOC4347982, LOC4348007, LOC4348107, LOC4348198, LOC4348215, LOC4348309, LOC4348460, LOC4348464, LOC4348543, LOC4348588, LOC4348590, LOC4348775, LOC4348802, LOC4348843, LOC4348970, LOC4349023, LOC4349075, LOC4349332, LOC4349356,
LOC4349469, LOC4349477, LOC4349497, LOC4349523, LOC4349544, LOC4349548, LOC4349565, LOC4349726, LOC4349781, LOC4349785, LOC4349885, LOC4349889, LOC4349901, LOC4349933, LOC4350082, LOC4350186, LOC4350220, LOC4350250, LOC4350457, LOC4350526, LOC4350661, LOC4350687, LOC4350696, LOC4350714, LOC4350744,
LOC4350746, LOC4350797, LOC4350805, LOC4350919, LOC4350923, LOC4351052, LOC4351059, LOC4351100, LOC4351117, LOC4351209, LOC4351259, LOC4351275, LOC4351341, LOC4351499, LOC4351580, LOC4351654, LOC4351657, LOC4351724, LOC4351726, LOC4351742, LOC4351820, LOC4351876, LOC4351944, LOC4351962, LOC4352058,
LOC4352122, LOC4352218, LOC4352256, LOC4352267, LOC4352280, LOC4352339, LOC4352397, LOC4352435, LOC4352497, LOC4352567, LOC4352642, LOC4352652, LOC4352735, LOC4352740, LOC4352769, LOC4352781, LOC4352795, LOC4352796, LOC4352848, LOC4352876, LOC9266027, LOC9266092, LOC9266128, LOC9266224, LOC9266411,
LOC9266838, LOC9266846, LOC9267114, LOC9267147, LOC9267282, LOC9267361, LOC9267660, LOC9267984, LOC9268059, LOC9268261, LOC9268311, LOC9268318, LOC9268327, LOC9269046, LOC9269252, LOC9269289, LOC9269568, LOC9270179, LOC9270290, LOC9270523, LOC9270544, LOC9270576, LOC9270670, LOC9270800, LOC9270807,
LOC9270828, LOC9270850, LOC9270869, LOC9270952, LOC9270965, LOC9271005, LOC9271247, LOC9271299, LOC9271790, LOC9271982, LOC9272258, LOC9272292, LOC9272478, LOC9272665, Os01g0666900, Os01g0730600, Os01g0931200, Os02g0205100, Os02g0258250, Os02g0310400, Os02g0501350, Os02g0581200, Os02g0608600, Os02g0617900, Os02g0699466,
Os02g0699500, Os02g0718050, Os02g0724300, Os02g0742800, Os02g0771200, Os02g0807750, Os02g0825650, Os03g0118450, Os03g0138500, Os03g0143200, Os03g0167100, Os03g0198400, Os03g0675500, Os03g0722200, Os03g0774600, Os04g0345100, Os04g0419600, Os04g0479900, Os04g0480400, Os04g0555800, Os04g0651700, Os04g0687200, Os05g0121800, Os05g0166450, Os05g0169600,
Os05g0282900, Os05g0328000, Os05g0345175, Os05g0412500, Os05g0583100, Os06g0327400, Os06g0331500, Os06g0690600, Os07g0627600, Os08g0406700, Os09g0397800, Os09g0483400, Os10g0156300, Os10g0159300, Os11g0133900, Os11g0280600, Os11g0311100, Os11g0429433, Os11g0438500, Os11g0576975, Os12g0263100, Os12g0409800, Os12g0487500, OsCslA6, OsDof22,
PAKRP1, XIAO

Cell type: root meristem, root meristem
Plant Ontology: PO:0006085
